Set: ACTG1
Species: Homo sapiens
Database: Harmonizome dataset MSigDB Cancer Gene Co-expression Modules
Description: actin gamma 1. Actins are highly conserved proteins that are involved in various types of cell motility, and maintenance of the cytoskeleton. In vertebrates, three main groups of actin isoforms, alpha, beta and gamma have been identified. The alpha actins are found in muscle tissues and are a major constituent of the contractile apparatus. The beta and gamma actins co-exist in most cell types as components of the cytoskeleton, and as mediators of internal cell motility. Actin, gamma 1, encoded by this gene, is a cytoplasmic actin found in non-muscle cells. Mutations in this gene are associated with DFNA20/26, a subtype of autosomal dominant non-syndromic sensorineural progressive hearing loss. Alternative splicing results in multiple transcript variants.[provided by RefSeq, Jan 2011] (NCBI Entrez Gene Database, 71)
Link: http://www.broadinstitute.org/gsea/msigdb/cards/MORF_ACTG1
Set type: co-expressed gene
Association: gene-gene associations by co-expression of genes across collections of microarray samples
Measurement: gene expression by microarray or RNA-seq

Genes (210):
ACTB ACTG1 APEX1 APRT ARPC2 ARPC3 ATP1B3 ATP5F1B ATP5F1C ATP5MC3 ATP5PB B2M BCLAF1 BRD8 BTBD2 BTF3 CALM2 CBFB CFL1 CLIC1 CNBP COPS5 COX4I1 COX5B COX6A1
COX7C COX8A CSNK2B CUL3 DAZAP2 DDX39A DHX38 DHX9 DUT EBP EEF1A1 EEF1B2 EEF1G EEF2 EIF3F EIF4A1 EIF4A2 EIF4G2 EIF4H ENO1 FAU FRG1 FXR1 GNAS H2AZ1
H3-3A HDGF HINT1 HMGB1 HMGN1 HMGN2 HNRNPA1 HNRNPA2B1 HNRNPC HNRNPK HNRNPM HNRNPU HSP90AA1 HSP90AB1 IK ILF2 JTB JUND KHDRBS1 LDHA LYPLA2 MAZ MYL6 NACA NAP1L1
NDUFA12 NME2 NONO NPM1 NUCLEOLIN OAZ1 PABPC1 PCBP1 PCBP2 PFN1 PGK1 POLR2G PPIA PPP1CC PRMT1 PSMA1 PSMA5 PSMB1 PSMB3 PSMB4 PSMD6 PSME1 PTMA QARS RACK1
RAN RBM3 RHOA RPL10 RPL10A RPL11 RPL12 RPL13 RPL13A RPL14 RPL15 RPL17 RPL18 RPL18A RPL19 RPL21 RPL22 RPL23 RPL23A RPL24 RPL27 RPL27A RPL28 RPL29 RPL3
RPL30 RPL31 RPL32 RPL34 RPL35A RPL36A RPL37 RPL38 RPL4 RPL5 RPL6 RPL7 RPL8 RPL9 RPLP0 RPLP1 RPLP2 RPS10 RPS11 RPS12 RPS13 RPS14 RPS15A RPS16 RPS17
RPS18 RPS19 RPS20 RPS23 RPS24 RPS25 RPS27 RPS27A RPS28 RPS29 RPS3 RPS3A RPS4X RPS5 RPS6 RPS7 RPS8 RPS9 SAP18 SET SLC25A3 SLC25A6 SNRPA SNRPA1 SNRPB
SNRPD2 SNRPD3 SNRPE SNRPF SRP14 SRSF2 SRSF9 SSR2 SUMO2 SUMO3 SUZ12 TAGLN2 TATDN2 TBCB TCP1 TIAL1 TMSB10 TPT1 TRA2B TRIM28 TUBA1B U2AF1 UBA52 UBB UBC
UBE2I UFD1 UQCRC2 UQCRH USP7 YBX1 YWHAQ YWHAZ ZFPL1 ZNHIT3
